Neurotransmitter
Homo sapiens, Human Protein Atlas

Genes (4):
- CARTPT (CART prepropeptide)
- PDYN (prodynorphin)
- PNOC (prepronociceptin)
- TAC1 (tachykinin precursor 1)
